# negative regulation of glycolytic process

Organism: Homo sapiens
Source: miEAA, miRPathDB GO Biological process mature

microRNAs (5):
- hsa-miR-125a-5p
- hsa-miR-130b-3p
- hsa-miR-22-3p
- hsa-miR-29b-3p
- hsa-miR-34a-5p
